TIGD6 (tigger transposable element derived 6)
Homo sapiens, ChEA3 tissue library, upper GI

Content: genes co-expressed with the factor in samples of this tissue

Co-expressed genes (300):
AC010677.5 FCRL1 RP11-118B18.3 ZNF841 PRSS54 LDHAP5 RPS12P27 CYP2C19 CHST13 CFAP144P1 RPS20P24 PPIAL4A AC012671.2 RP11-814E24.3 POTEB3 RP11-420H19.3 RP3-347M6.1 RPS10P20 RP11-404O13.4 CYCSP4 RPS2P24 FAM153A GARIN5A RP11-306I1.1 RP11-241F15.10
BCL2L15 ZNF549 MOG PLCH1 HTR5BP CRYBB3 BTG3P1 C11orf98 WSB1 C19orf25 AP000275.65 FAM120B C16orf86 ELOVL4 SPMIP4 ZSCAN18 FGFR3 CCDC200 HILPDA SCO1 RPS4XP23 C16orf89 IHH CHKB ZCRB1
GSTA1 FAR1 PCDHGB9P SLC25A16 FOXH1 FAM238B SPINK1 KIAA0319L HNF1A KBTBD2 TNFRSF25 CLDN12 CERT1 ILDR1 SRSF10 RPL18AP3 BMP3 PFN1P8 RHOH CREB3L3 LRRC31 HYAL4 CACNA2D3 POGZ POTEH
WAC ARHGAP30 FTLP14 AMZ1 RP3-455J7.3 AFM ATP6AP1 RINT1 RP11-14C10.2 CTD-2182N23.1 RP3-342P20.2 RPS15AP40 RASSF7 DUSP9 TMEM161A SPCS2P1 ANKAR TRMT5 LRRC37A7P SAMD7 CYP2W1 C10orf143 PWWP2B GALE AGPAT5
SALL4 ZPLD1 NR0B2 RP11-270C12.3 APH1B RP11-459A10.1 CNKSR1 BORA SYK VTI1A RP11-106J23.1 MTDH EEF1GP8 IVD MYO19 RPL7AP34 FAM185BP FABP5P2 RPL22L1 ELF2 ADM2 SHISA7 TMEM39B FFAR1 EID2
WNT5B ZNF883 CYSTM1 MNX1 PRAMEF14 ARL14 DEF6 AC018463.5 CLCF1 FOLR1 GDPD2 MRS2 BBS12 TEX56P AC068522.4 GDF15 VN1R31P ANKRD31 LRRC37A9P HSPB1P1 AP000361.2 ACTR6 TMEM92 RP11-61L23.2 C1QTNF8
RP11-57C19.6 SLCO1B7 LRRC37A12P AC017078.1 RPL7P17 LY6G5C SPDEF RP11-446P9.1 OR8B1P AC026271.5 POLR3G CYP51A1P2 CTB-2L9.1 PPIAL4D HAVCR1 UNC5C RPS26P13 AC016700.6 VGLL1 BCORL1 CWC25 HIBADH PNMT GSTA2 SH3GLB2
TFPT SHCBP1L MAP3K7CL RP11-618P17.4 RGS17P1 RPL35P2 CATSPER2P1 TRPV4 CHSY1 TBR1 CTD-2158P22.1 AL645728.1 NOP56P3 ZNF320 TCF24 CTB-159G17.4 CTD-2651B20.2 RP11-16E23.4 PHLDA2 RBM47 CALHM3 SMIM45 AFG3L1P DNAH17 NUDT16
PIGT RP11-706O15.8 AL136097.1 HMGB1P24 DSCR8 BNIP3P37 HAUS7 KNOP1 PBDC1 PIGZ GATA4 DEGS2 SERPINA4 APRT ECPAS POLE4 RP11-572F4.1 DDT RP11-357G3.2 H2AC19 RAET1K NUP58 AIPL1 DDTL RPL5P11
RP11-804M7.1 POU2AF2 TNNT3 DGCR6 PTPRK RP4-675G8.3 TMEM89 PARP4P2 RPL12P1 HINFP NDST4 GABPA N4BP3 BDH1 HNRNPKP4 TMA7 EGLN3 TMEM132E AC107081.1 RP11-49K24.6 CYP11A1 FCF1P7 CEP76 MIA GLUD1P2
RP11-624D20.1 NCOA6 VWC2L PSTPIP1 RP11-883G10.1 ANAPC4 RPL23AP23 PLIN1 RPL7P3 AC093142.2 RP11-15H20.8 SLC38A11 EIF2AK4 RPL23AP52 RPL24P7 CARNS1 SLC27A3 WNK4 CRELD1 TECPR2 ABCE1 FOXA2 SPATA32 ZDHHC1 SIRPB1
RERGL RPS6P20 CYB5D2 MSL1 MUL1 H2BC4 POFUT4 SLC68A2P PMS2 TMED8 EEF1GP5 RP11-624J6.2 ATP5PD FBXO42 RP11-566K19.8 C1orf53 PEX5L RPL17P45 CCDC138 RP11-324J13.1 GP5 ERICH5 TARBP1 HMOX1 TMEM100
